Gene set: acetyltransferase activity (GO:0016407)
Species: Caenorhabditis elegans
Database: WormEnrichr library GO Molecular Function AutoRIF Predicted zscore
Set type: genes predicted for the term from their co-expression with genes already linked to it

Genes (200):
aat-3, acy-3, arl-13, arl-3, ast-1, atgp-1, B0198.3, B0205.4, B0365.9, bbs-1, bbs-2, bbs-4, bbs-5, bbs-8, bbs-9, bro-1, C03A3.1, C03A7.2, C06C3.4, C08G9.2, C14A11.2, C24B5.4, C29A12.6, C34F6.10, C36E8.4,
cank-26, cdh-1, cdh-3, ceh-22, ceh-45, ces-1, che-2, cutl-10, cutl-24, cutl-26, cutl-3, cutl-9, daf-19, daf-4, dep-1, dhs-5, dip-2, dma-1, dyf-1, dyf-13, dylt-2, egl-19, egl-30, egl-38, egl-44,
exc-5, exc-7, F07C6.4, F09E5.12, F13E9.11, F20G2.3, F21H7.3, F25B4.3, F25D1.3, F26E4.3, F26F12.3, F28E10.1, F32D1.3, F33H2.8, F42C5.9, F46F11.7, F52B10.3, F53F10.1, F57B9.1, F59B2.9, fbxa-137, fbxc-20, gfrl-1, gly-6, gpr-158,
hecd-1, hhat-1, hlh-13, hot-6, hpo-28, ift-20, ifta-2, ikb-1, inx-12, jac-1, jbts-14, K02A6.3, K02E10.4, K02E10.6, K07E8.6, K10D3.4, kdin-1, kel-1, lim-4, lim-7, lin-18, lin-59, lntl-1, lpin-1, lpr-1,
lpr-6, lron-8, lst-6, M03F4.6, mab-21, mig-38, mks-2, mks-3, mks-6, mksr-1, mksr-2, mnk-1, ncam-1, nep-16, nhr-137, nhr-270, nhr-56, nhr-62, nipi-4, nlr-1, nphp-1, nspg-5, nssp-25, osm-12, osm-6,
pac-1, par-1, pde-6, phka-1, phkb-1, phlp-2, pld-1, plx-2, ptp-1, ptp-3, qdpr-1, R07E5.17, ric-19, rin-1, rml-3, rpi-2, rpm-1, rrc-1, scpl-3, sgca-1, snx-13, spv-1, stn-2, sup-37, swip-10,
syd-9, syg-1, sym-2, T02G5.4, T04C9.1, T04G9.4, T05B11.7, T07F12.1, T13H5.1, T14B4.5, T25B9.1, tbc-7, tctn-1, tmem-231, tra-1, twf-2, ugt-59, unc-115, unc-14, unc-16, unc-24, unc-26, unc-3, unc-42, unc-44,
unc-53, unc-73, unc-83, unc-86, vab-10, vps-50, W03G11.4, W09D10.5, xbx-1, Y105E8A.34, Y34D9A.8, Y41D4B.6, Y43F8C.3, Y47G6A.32, Y54E10A.11, Y57G11C.22, Y58A7A.2, ZC449.2, zchc-1A, zfh-2, zig-8, ZK792.7, ZK813.5, ZK822.1, zmp-5
